# tooth agenesis

Organism: Danio rerio
Source: Alliance of Genome Resources disease annotations
Evidence codes: IEA electronic annotation

A tooth disease characterized by failure to develop one or more missing teeth.

Associated genes (13):
- bmp2a (bone morphogenetic protein 2a): implicated via orthology, IEA based on BMP2 (Hsa)
- bmp2b (bone morphogenetic protein 2b): implicated via orthology, IEA based on BMP2 (Hsa)
- bmp4 (bone morphogenetic protein 4): implicated via orthology, IEA based on BMP4 (Hsa)
- eda (ectodysplasin A): implicated via orthology, IEA based on EDA (Hsa)
- grem2a (gremlin 2, DAN family BMP antagonist a): implicated via orthology, IEA based on GREM2 (Hsa)
- grem2b (gremlin 2, DAN family BMP antagonist b): implicated via orthology, IEA based on GREM2 (Hsa)
- lrp6 (low density lipoprotein receptor-related protein 6): implicated via orthology, IEA based on LRP6 (Hsa)
- msx1a (muscle segment homeobox 1a): implicated via orthology, IEA based on MSX1 (Hsa), Msx1 (Mmu)
- pax9 (paired box 9): implicated via orthology, IEA based on PAX9 (Hsa), Pax9 (Mmu)
- tspeara (thrombospondin-type laminin G domain and EAR repeats a): implicated via orthology, IEA based on TSPEAR (Hsa)
- tspearb (thrombospondin-type laminin G domain and EAR repeats b): implicated via orthology, IEA based on TSPEAR (Hsa)
- wnt10a (wingless-type MMTV integration site family, member 10a): implicated via orthology, IEA based on WNT10A (Hsa)
- wnt10b (wingless-type MMTV integration site family, member 10b): implicated via orthology, IEA based on WNT10B (Hsa)

Further genes annotated to more specific terms (27):
- antxr1a (ANTXR cell adhesion molecule 1a)
- antxr1b (ANTXR cell adhesion molecule 1b)
- antxr1c (ANTXR cell adhesion molecule 1c)
- antxr1d (ANTXR cell adhesion molecule 1d)
- dkk1a (dickkopf WNT signaling pathway inhibitor 1a)
- dkk1b (dickkopf WNT signaling pathway inhibitor 1b)
- edar (ectodysplasin A receptor)
- edaradd (EDAR associated via death domain)
- gli3 (GLI family zinc finger 3)
- hmgn2 (high mobility group nucleosomal binding domain 2)
- ikbkg (inhibitor of nuclear factor kappa B kinase regulatory subunit gamma)
- kdf1a (keratinocyte differentiation factor 1a)
- kdf1b (keratinocyte differentiation factor 1b)
- lef1 (lymphoid enhancer binding factor 1)
- mmp13a.1 (matrix metallopeptidase 13a, tandem duplicate 1)
- mmp13b (matrix metallopeptidase 13b)
- mmp9 (matrix metallopeptidase 9)
- nfkbiaa (nuclear factor of kappa light polypeptide gene enhancer in B-cells inhibitor, alpha a)
- nfkbiab (nuclear factor of kappa light polypeptide gene enhancer in B-cells inhibitor, alpha b)
- pitx2 (paired-like homeodomain 2)
- polr3a (polymerase (RNA) III (DNA directed) polypeptide A)
- polr3gla (RNA polymerase III subunit GL a)
- polr3glb (RNA polymerase III subunit GL b)
- shha (sonic hedgehog signaling molecule a)
- shhb (sonic hedgehog signaling molecule b)
- tp63 (tumor protein p63)
- traf6 (TNF receptor-associated factor 6)

Identifier: DOID:0050591
Synonyms: familial tooth agenesis; hypodontia; oligodontia; reduced number of teeth; selective tooth agenesis
Parent terms: is a Tooth Abnormalities
Child terms with annotated genes: ADULT syndrome (1); anodontia (29)
